# regulation of release of sequestered calcium ion into cytosol

Organism: Homo sapiens
Source: Harmonizome dataset GO Biological Process Annotations
Set type: biological process
Association: gene-biological process associations from curated gene annotations
Measurement: association by literature curation

Any process that modulates the frequency, rate or extent of the release into the cytosolic compartment of calcium ions sequestered in the endoplasmic reticulum or mitochondria. (Gene Ontology, GO_0051279)

Genes (58):
ABL1, AKAP6, ANK2, ATG5, ATP1A2, BAX, BDKRB1, CACNA1C, CAMK2D, CAPN3, CASQ1, CASQ2, CD19, CEMIP, CLIC2, CORO1A, CXCL10, CXCL11, CXCL9, CYBA, DHRS7C, DIAPH1, DMD, DRD1, EDNRA,
F2, F2R, F2RL3, FCRL5, FKBP1A, FKBP1B, GPER1, GSTM2, GSTO1, HRC, IL13, LACRT, LYN, MS4A2, NGF, NPSR1, PDE4D, PDPK1, PLCG1, PLN, PRKACA, PTK2B, PTPN6, RYR2, SLC8A1,
SNCA, SRI, TGFB1, THY1, TRDN, TRPC1, UBASH3B, XCL1

Link: http://amigo.geneontology.org/amigo/term/GO:0051279
